Compound: PD120626
Species: Homo sapiens
Database: Probes & Drugs

Targets (9):
- AGTR1 (angiotensin II receptor type 1): biochemical pActivity 5.03
- APAF1 (apoptotic peptidase activating factor 1): biochemical pActivity 4.49
- FFP: biochemical pActivity 4.4
- KMT2A (lysine methyltransferase 2A): biochemical pActivity 5.1
- MEN1 (menin 1): biochemical pActivity 5.1
- RAD52 (RAD52 DNA repair protein): biochemical pActivity 5.28
- RORC (RAR related orphan receptor C): biochemical pActivity 6.0
- SKN-1: biochemical pActivity 4.93
- UBE2N (ubiquitin conjugating enzyme E2 N): biochemical pActivity 4.97
